Organism: Homo sapiens
Source: Harmonizome
Protein-protein interactions from low-throughput or high-throughput studies aggregated by Pathway Commons from the following databases: Reactome, NCI Pathways, PhosphoSite, HumanCyc, HPRD, PANTHER, DIP, BioGRID, IntAct, BIND, Transfac, MiRTarBase, Drugbank, Recon X, Comparative Toxicogenomics Database, and KEGG

## SPPL3
signal peptide peptidase like 3.  (NCBI Entrez Gene Database, 121665)
Genes: ELAVL1, NRF1, UBC

## FSIP2
fibrous sheath interacting protein 2.  (NCBI Entrez Gene Database, 401024)
Genes: AKAP4, NEDD8

## ZXDA
zinc finger, X-linked, duplicated A. This gene encodes one of two duplicated zinc finger genes on chromosome Xp11. This gene is the telomeric copy; GeneID 158586 ZXDB is the more centromeric copy. The two genes have 98% nucleotide sequence similarity, and the predicted proteins contain 10 tandem zinc finger motifs. [provided by RefSeq, Nov 2009] (NCBI Entrez Gene Database, 7789)
Genes: CIITA, ZXDC

## NPPC
natriuretic peptide C. The protein encoded by this gene is proteolytically processed to form a secreted hormone of the natriuretic peptide family. The encoded hormone regulates the growth and differentiation of cartilaginous growth plate chondrocytes and may also be vasoactive and natriuretic. [provided by RefSeq, Sep 2011] (NCBI Entrez Gene Database, 4880)
Genes: MME, NPR1, NPR2, NPR3

## POLQ
polymerase (DNA directed), theta.  (NCBI Entrez Gene Database, 10721)
Genes: AP2S1

## PAOX
polyamine oxidase (exo-N4-amino).  (NCBI Entrez Gene Database, 196743)
Genes: PEX5

## GPATCH1
G patch domain containing 1.  (NCBI Entrez Gene Database, 55094)
Genes: APP, LGR4, LMNA, RBM39, RPS8, UBC

## CSDC2
cold shock domain containing C2, RNA binding.  (NCBI Entrez Gene Database, 27254)
Genes: PIK3R1

## DNAJC21
DnaJ (Hsp40) homolog, subfamily C, member 21.  (NCBI Entrez Gene Database, 134218)
Genes: CAND1, HTT, RNF2, UBC, VAV2, ZNF622

## EVC
Ellis van Creveld protein. This gene encodes a protein containing a leucine zipper and a transmembrane domain. This gene has been implicated in both Ellis-van Creveld syndrome (EvC) and Weyers acrodental dysostosis. [provided by RefSeq, Jul 2008] (NCBI Entrez Gene Database, 2121)
Genes: HNF4A, NRF1

## ICOS
inducible T-cell co-stimulator. The protein encoded by this gene belongs to the CD28 and CTLA-4 cell-surface receptor family. It forms homodimers and plays an important role in cell-cell signaling, immune responses, and regulation of cell proliferation. [provided by RefSeq, Jul 2008] (NCBI Entrez Gene Database, 29851)
Genes: ICOSLG, WIF1

## CAPSL
calcyphosine-like.  (NCBI Entrez Gene Database, 133690)
Genes: APP

## TLE4
transducin-like enhancer of split 4.  (NCBI Entrez Gene Database, 7091)
Genes: LEF1, SMAD1, SMAD4, TCF7L1, TCF7L2, XIAP

## PRAP1
proline-rich acidic protein 1.  (NCBI Entrez Gene Database, 118471)
Genes: GRB2

## TMEM169
transmembrane protein 169.  (NCBI Entrez Gene Database, 92691)
Genes: UBC

## PLSCR3
phospholipid scramblase 3.  (NCBI Entrez Gene Database, 57048)
Genes: ALG2, PDCD6, PLSCR1, PRKCD, TRIP13, UBC

## IGIP
IgA-inducing protein.  (NCBI Entrez Gene Database, 492311)
Genes: ELAVL1

## CPEB3
cytoplasmic polyadenylation element binding protein 3.  (NCBI Entrez Gene Database, 22849)
Genes: CNOT7, TOB1, TOB2

## ARPP21
cAMP-regulated phosphoprotein, 21kDa. This gene encodes a cAMP-regulated phosphoprotein. The encoded protein is enriched in the caudate nucleus and cerebellar cortex. A similar protein in mouse may be involved in regulating the effects of dopamine in the basal ganglia. Alternate splicing results in multiple transcript variants. [provided by RefSeq, Jun 2012] (NCBI Entrez Gene Database, 10777)
Genes: TERF1, TERF2IP, UBC

## ZSWIM2
zinc finger, SWIM-type containing 2.  (NCBI Entrez Gene Database, 151112)
Genes: MAGEA11, UBC, UBE2U

## TPBGL
trophoblast glycoprotein-like.  (NCBI Entrez Gene Database, 100507050)
Genes: NRF1

## PCP2
Purkinje cell protein 2.  (NCBI Entrez Gene Database, 126006)
Genes: BAG3

## HMX3
H6 family homeobox 3.  (NCBI Entrez Gene Database, 340784)
Genes: STAMBPL1, USP38

## BHLHA15
basic helix-loop-helix family, member a15.  (NCBI Entrez Gene Database, 168620)
Genes: MYOD1, TCF3

## EBF4
early B-cell factor 4. EBF4 belongs to the conserved Olf/EBF family of helix-loop-helix transcription factors, members of which play important roles in neural development and B-cell maturation (Wang et al., 2002 [PubMed 12139918]).[supplied by OMIM, Mar 2008] (NCBI Entrez Gene Database, 57593)
Genes: APP, CDK6, LNX1, PKM

## MLXIP
MLX interacting protein. This gene encodes a protein that functions as part of a heterodimer to activate transcription. The encoded protein forms a heterodimer with Max-like protein X (MLX) and is involved in the regulation of genes in response to cellular glucose levels. [provided by RefSeq, Mar 2014] (NCBI Entrez Gene Database, 22877)
Genes: CNPY2, MLX, YWHAB

## ATOH1
atonal homolog 1 (Drosophila). This protein belongs to the basic helix-loop-helix (BHLH) family of transcription factors. It activates E-box dependent transcription along with E47. [provided by RefSeq, Jul 2008] (NCBI Entrez Gene Database, 474)
Genes: HES5, HMGB1, TCF3

## FOXL2
forkhead box L2. This gene encodes a forkhead transcription factor. The protein contains a fork-head DNA-binding domain and may play a role in ovarian development and function. Mutations in this gene are a cause of blepharophimosis syndrome and premature ovarian failure 3. [provided by RefSeq, Jun 2009] (NCBI Entrez Gene Database, 668)
Genes: ELAVL1, LATS1, PAK1, SMAD3, SUMO1, UBE2I

## ALX1
ALX homeobox 1. The specific function of this gene has yet to be determined in humans; however, in rodents, it is necessary for survival of the forebrain mesenchyme and may also be involved in development of the cervix. Mutations in the mouse gene lead to neural tube defects such as acrania and meroanencephaly. [provided by RefSeq, Jul 2008] (NCBI Entrez Gene Database, 8092)
Genes: ALX4, CREBBP, EP300, IPO13, SRA1

## PSD3
pleckstrin and Sec7 domain containing 3.  (NCBI Entrez Gene Database, 23362)
Genes: ARAP1, MLH1, PMS2, UBC


Collection: Pathway Commons Protein-Protein Interactions
